TEP1 (Saccharomyces cerevisiae): relations recorded in curated interaction databases

TEP1 interacts with MLH3 (IntAct/BioGRID) [PMID 11805837].